iModulon: SG_ytiC iModulon
Species: Escherichia coli K-12 MG1655
Database: iModulonDB, dataset precise815
Category: Unknown
Method: independent component analysis of an RNA expression compendium
Expression variance explained: 0.16%

Member genes:
- ytiC (b4720): protein YtiC
